microRNA set: lens fiber cell development (GO:0070307)
Species: Homo sapiens
Database: miEAA, GO Annotations indirect mature

microRNAs (92):
hsa-miR-4713-5p, hsa-miR-3689a-3p, hsa-miR-873-5p, hsa-miR-4763-3p, hsa-miR-6851-5p, hsa-miR-30b-3p, hsa-miR-6843-3p, hsa-miR-548g-5p, hsa-miR-4689, hsa-miR-6886-5p, hsa-miR-6848-3p, hsa-miR-6799-5p, hsa-miR-335-5p, hsa-miR-640, hsa-miR-1228-3p, hsa-miR-4632-3p, hsa-miR-1273h-5p, hsa-miR-4747-5p, hsa-miR-4698, hsa-miR-548aj-5p, hsa-miR-764, hsa-miR-8485, hsa-miR-9500, hsa-miR-6879-5p, hsa-miR-3714,
hsa-miR-5196-5p, hsa-miR-940, hsa-miR-3689c, hsa-miR-19a-3p, hsa-miR-6780a-5p, hsa-miR-548x-5p, hsa-miR-548aw, hsa-miR-6837-5p, hsa-miR-3941, hsa-miR-7113-5p, hsa-miR-497-5p, hsa-miR-6858-5p, hsa-miR-572, hsa-miR-3689d, hsa-miR-4736, hsa-miR-362-3p, hsa-miR-329-3p, hsa-miR-3681-5p, hsa-miR-101-3p, hsa-miR-6790-3p, hsa-miR-124-3p, hsa-miR-6808-5p, hsa-miR-2116-3p, hsa-miR-6849-5p, hsa-miR-4728-5p,
hsa-miR-125a-3p, hsa-miR-378a-5p, hsa-miR-1468-3p, hsa-miR-4710, hsa-miR-19b-3p, hsa-miR-6785-5p, hsa-miR-7150, hsa-miR-23b-5p, hsa-miR-664a-3p, hsa-miR-603, hsa-miR-765, hsa-miR-6134, hsa-miR-6815-5p, hsa-miR-150-5p, hsa-miR-4764-5p, hsa-miR-195-5p, hsa-miR-6871-5p, hsa-miR-4784, hsa-miR-6779-5p, hsa-miR-3691-5p, hsa-miR-6747-3p, hsa-miR-6821-3p, hsa-miR-185-5p, hsa-miR-548f-5p, hsa-miR-6893-5p,
hsa-miR-4685-5p, hsa-miR-3689b-3p, hsa-miR-23a-5p, hsa-let-7b-5p, hsa-miR-6883-5p, hsa-miR-4433b-3p, hsa-miR-1207-5p, hsa-miR-5093, hsa-miR-6865-5p, hsa-miR-4722-5p, hsa-miR-3150b-3p, hsa-miR-7854-3p, hsa-miR-532-3p, hsa-miR-144-3p, hsa-miR-7106-5p, hsa-miR-149-3p, hsa-miR-3934-5p
